microRNA set: negative regulation of SMAD protein signal transduction (GO:0060392)
Species: Homo sapiens
Database: miEAA, GO Annotations mature

microRNAs (7):
- hsa-miR-146a-5p
- hsa-miR-205-5p
- hsa-miR-130a-3p
- hsa-miR-885-3p
- hsa-miR-27a-3p
- hsa-miR-140-5p
- hsa-miR-23a-3p
